# congenital malabsorptive diarrhea 4

Organism: Danio rerio
Source: Alliance of Genome Resources disease annotations
Evidence codes: IEA electronic annotation

A congenital diarrhea characterized by severe intestinal malabsorption and an absence of enteroendocrine cells that has material basis in mutation in the gene encoding neurogenin-3 (NEUROG3) on chromosome 10q21.3.

Associated genes (1):
- neurog3 (neurogenin 3): implicated via orthology, IEA based on NEUROG3 (Hsa)

Identifier: DOID:0060779
Synonyms: congenital malabsorptive diarrhea 4 with diabetes mellitus and combined pituitary hormone deficiency; congenital malabsorptive diarrhea due to paucity of enteroendocrine cells; congenital malabsorptive diarrhea with diabetes mellitus and combined pituitary hormone deficiency; congenital malabsorptive diarrhoea 4; congenital malabsorptive diarrhoea due to paucity of enteroendocrine cells; DIAR4
Parent terms: is a secretory diarrhea; is a autosomal recessive disease; is a congenital diarrhea; is a Malabsorption Syndromes
